microRNA set: Hypoxia-ischemia brain
Species: Rattus norvegicus
Database: miEAA, MNDR mature

microRNAs (45):
- rno-miR-141-3p
- rno-miR-9a-3p
- rno-miR-9a-5p
- rno-miR-31a-3p
- rno-miR-761
- rno-miR-3556a
- rno-miR-664-2-5p
- rno-miR-139-5p
- rno-miR-23a-5p
- rno-miR-125b-1-3p
- rno-miR-10a-3p
- rno-miR-344a-5p
- rno-miR-349
- rno-miR-294
- rno-miR-200b-3p
- rno-miR-449a-5p
- rno-miR-181c-5p
- rno-miR-9b-5p
- rno-miR-3590-5p
- rno-miR-204-3p
- rno-miR-200a-3p
- rno-miR-344a-3p
- rno-miR-210-3p
- rno-miR-490-3p
- rno-miR-338-5p
- rno-miR-153-3p
- rno-miR-124-3p
- rno-miR-429
- rno-miR-186-3p
- rno-miR-195-5p
- rno-miR-378a-5p
- rno-miR-675-5p
- rno-miR-182
- rno-miR-7a-5p
- rno-miR-935
- rno-miR-338-3p
- rno-miR-34a-5p
- rno-miR-375-3p
- rno-miR-1193-3p
- rno-miR-33-5p
- rno-miR-7b
- rno-miR-1249
- rno-miR-128-3p
- rno-miR-384-3p
- rno-miR-551b-3p
